Gene list: PMC9301135-DataSheet1.xlsx-up Genes After TF pertrubation-Unnamed 8
Species: Homo sapiens
Database: Enrichr library Rummagene signatures
Study: PMC9301135
Set type: gene sets mined from supplementary tables of open-access papers
Resource: https://rummagene.com/

Labelled up (240):
ACIN1, ACTA1, ADAM18, ADAMTS7, ADGRG2, ADIPOQ, AGAP1, AHSA1, AKR1E2, ALOX12B, ANKRD12, ANKRD37, ANKRD45, ANKUB1, ARHGAP22, ARHGAP31, ARHGAP42, ARHGDIA, ARID1B, ARMC9, ASPSCR1, ATIC, ATP1A4, ATP1B4, BAAT,
BDNF, BHMT2, BPIFA3, BPNT2, BRINP3, BTBD7, CBR3, CCDC158, CCDC175, CCDC97, CDC73, CEP126, CFAP184, CFD, CHID1, CHRM4, CHSY1, CLCA2, CLDN2, CLDN8, CMIP, CPSF1, CYB561, CYB5R2, CYP4X1,
DCUN1D1, DDAH1, DGKK, DNAJC8, DUOXA2, DYDC1, E2F4, EFEMP1, ELFN1, EMILIN2, ENDOD1, ENKD1, ERBB2, EREG, ESPN, FABP6, FAM151A, FCHO2, FGF19, FGF20, FH, FHAD1, FOXJ3, FOXRED2, FSHB,
FYRD1, GBGT1, GINS4, GSDMC, GSDME, GTF2H4, HAO2, HDAC8, HDC, HINT1, HORMAD1, HOXA9, HOXB6, HOXB9, HOXD1, IGBP1, IGBP1C, IL6, ILDR1, IP6K1, IPO7, IRGQ, ISG20L2, JAKMIP3, KHDC4,
KIAA1549L, KLHDC8A, KRT84, LBP, LIPC, LMF2, LPCAT4, LRIT2, LRRC24, LRRC4B, LTB, LYPD4, MAPK12, MAPK14, MAPK4, MBD4, MBOAT1, MC2R, MCF2, MCTP1, MEP1A, MGAM, MGAT4C, MGRN1, MPEG1,
MRRF, MTMR12, MUC15, MYH8, MYLK2, NDUFA2, NDUFB7, NELFB, NETO1, NFXL1, NHERF1, NOD1, NOS2, NR0B2, NR1H4, NUDT19, P2RY2, P3H1, PALM, PANK1, PAX4, PGK2, PHYHIP, PIAS3, PLA2G4C,
PLP1, PNN, POMC, PPA2, PPFIBP2, PRPF39, PRR11, PRSS36, PSMC3IP, PSORS1C2, PTBP1, PTPN11, RAB19, RANBP17, RBSN, RETNLB, RHPN2, RHPN2P1, RLBP1, RNF180, RNF40, RPA1, RPS16, RXFP1, S100G,
SAA1, SAA2, SASH3, SCD, SCN11A, SCN7A, SDC4, SENP1, SH3BP5L, SIRPB1, SIRPG, SLC10A2, SLC1A1, SLC34A2, SLC39A8, SLC51B, SLC5A8, SLC6A14, SMARCA5, SMC2, SNED1, SORCS2, SPOCK3, SUOX, SYTL1,
TAF5L, TAT, TMEM117, TMEM121, TMEM213, TMEM217, TMEM217B, TMEM252, TMF1, TMIGD1, TMPRSS11E, TNR, TOP3B, TPD52L2, TPH2, TRAPPC9, TRIM31, TRIM42, TRIP10, TSPAN1, TTC36, TULP1, UBE2E3, UBE2L3, UBE2L5,
UBE2M, UBTF, UCHL5, UCN, UCP1, USP3, VPS18, WSB2, XKR5, XRCC3, YRDC, ZCCHC12, ZCCHC18, ZDHHC19, ZFP36L1
